microRNA set: GO0061179 negative regulation of insulin secretion involved in cellular response to glucose stimulus
Species: Mus musculus
Database: miEAA, miRWalk GO mature

microRNAs (10):
- mmu-miR-149-5p
- mmu-miR-24-3p
- mmu-miR-136-5p
- mmu-let-7b-5p
- mmu-miR-19b-3p
- mmu-miR-324-3p
- mmu-miR-26a-5p
- mmu-miR-425-5p
- mmu-miR-301b-3p
- mmu-miR-17-5p
